Spinous cell, Skin
Homo sapiens, CellMarker 2.0

Papers: A Single-Cell Transcriptomic Atlas of Human Skin Aging. Developmental cell 2020 (PMID 33238152)
Tissue: Skin
Condition: normal

Marker genes (1):
- KRT10 (keratin 10): experiment (PMID 33238152)
